Gene set: HS766T
Species: Homo sapiens
Database: Harmonizome dataset CCLE Cell Line Gene Expression Profiles
Description: Human pancreatic cancer cell line. (BRENDA Tissue and Enzyme Source Ontology, BTO_0003267)
Set type: cell line
Association: gene-cell line associations by differential expression of gene across cell lines
Measurement: gene expression by microarray

High expression (264):
MMRN2, MMP28, ACVRL1, GKN2, FBXL8, ZNF385D, BLCAP, ECSCR, SLC13A4, DNASE1L1, SERINC3, LOC729296, CDH5, FRMD8, RPL10, PLEKHG5, GUK1, OR2H2, SULF2, SYS1, ZNFX1, GRK5, PLTP, ZNF488, SULT1B1,
C1GALT1C1, GJB5, NEK11, CLMB, C4BPB, CRACDL, ZGPAT, BMX, HSD17B2, KLF14, NRG2, FZD4, TPRG1L, TP73, WNT7A, PAK3, TRIOBP, KISS1, ZSWIM1, RANBP3L, OGFR, P2RY2, UBTD1, MTG2, BARX2,
PTPN1, CYMP, ARFRP1, LUZP1, PFKFB2, SYT8, MEGF6, PCDH12, CD55, SYPL1, RTL10, TOMM34, PRICKLE3, EBNA1BP2, LRRC8A, ZNF341, HYAL4, UQCC1, SHE, FAM9A, PPM1F, CTNNBIP1, GRIA1, SOX7, NEURL2,
MYOF, VIPR1, PEDS1, ROBO4, RALGDS, DHH, ELOVL1, STX6, ALDH3A1, LHX1, IL13RA2, CRYBA1, MOB3C, ADRM1, PODXL, ACD, ECD, TFF2, NDE1, PJA1, APOBEC3F, MT1M, ITGA10, SH3BGRL3, UNC93B1,
CPNE1, CLU, FOXI1, HTR1D, ENTREP1, NMNAT2, ARAP3, CHMP4B, NTRK2, HIVEP3, MOCS3, NMNAT1, PCDH1, TSC22D1-AS1, TPD52L2, SPOCK3, ADRA1D, GIMAP4, FNDC4, CRMA, SCAND1, SCGB3A1, PLK3, GSS, FAT2,
CFAP300, DYNLRB1, C16orf86, VAMP3, SLC37A2, CYP1B1-AS1, MGP, GGN, TMEM222, PAFAH1B2, IFNE, LOXL4, JPH2, SMR3B, SCO2, ROBO3, GPR4, AGAP11, EDEM2, ERAP2, ACOT8, TNNI2, MANBAL, PIGU, SHC1,
HCAR1, MXRA5, TNFRSF25, UBE2U, PLXNA2, EIF2S2, NTF3, GINS4, EPHA2, CFH, PALMD, EGFL7, GKN1, HINT1, SIRPD, PEAR1, IER5, SLC1A3, CES2, BCL2L1, EFNB1, GARIN5B, ZNF597, RLN3, PIGT,
TRPV4, UROS, ERGIC3, SEMA3F, TMC7, RER1, ROMO1, FOXL1, IRAK2, SNN, ZSWIM3, OSER1, PEX26, CSNK1G3, RGS12, EFHD2, AAR2, MGC12916, DMRTA1, NTSR1, PRRC1, IDH3G, DGKH, PAX7, ARHGAP23,
ARHGAP24, CPLANE2, IFIT2, NR3C2, MGARP, KYAT1, SYCP1, IGFBP6, GNA14, CYLC1, FAM170B, VWF, TCFL5, TAAR2, PRPF6, DHX35, SLC4A11, LOC100128993, RAB22A, SLC35C1, DNAJC5, EFHC2, GLA, PLCE1, STING1,
HM13, CLTB, GSX2, CYP2B6, POFUT1, CYP2B7P, DKFZP434A062, SCARA3, SAMD9, TRPC4AP, ALS2CL, NOL6, NECAB3, RHBDF1, CARD6, RIPK4, DOK5, CCDC190, LCN1, SNCG, PIK3IP1, MMRN1, FAM107A, FAM216B, CSE1L,
KRT14, CRACR2B, LRRC37A5P, RIPOR1, FGFBP2, HELZ2, PROCR, PORCN, MYCT1, CROT, ARFGEF2, FAM43A, VSIR, SLC22A4

Low expression (182):
PABPC3, OR1A2, PCBP3, A1BG-AS1, XCR1, TGFB3, SPANXA2-OT1, IL26, OR52A1, THBS4, CDO1, JAML, CNR1, IDI1, PPDPFL, CRYGA, GABBR1, SUMO4, ABI1, CCDC27, FLJ21369, IL36A, WAC, ME2, CLEC1A,
LOC100505635, PTBP3, SPPL3, DACH2, GABRR2, USP2, TERB2, KLKB1, CACNG3, TTBK1, MLLT10, ZKSCAN3, P2RX4, SEMG2, SMAD4, CXCR3, IZUMO1, ZNF410, CEP44, WDR18, GAA, ERICH6, GLO1, CLCN1, NECAB2,
CXCR5, UBR5, IGLV2-14, ACOT6, SLC5A9, EPHB1, BRINP2, ANP32CP, SPDYA, CFHR5, PPP1CB, RDH12, AKT2, STARD6, RNF168, DYRK2, DEPDC4, MAMDC4, ADD2, HMGN4, LINC02145, RCAN3, PYROXD1, PRPF39, CALCR,
ONECUT1, UBASH3A, MSL1, ZNF257, YME1L1, GPR83, OR51I1, HDDC3, ID2, NPTXR, DBR1, DCDC2, SLC7A2, ALDH1L1, KCNAB3, EPHB6, PSORS1C2, ERMN, ACTL6A, HMGCR, SLC15A1, DOP1B, ACBD5, NUP210L, CLASP1,
KIT, TRBV7-8, SLC52A1, C1QTNF12, ZFP69B, CACNB2, CUL2, RNASE6, MSH4, PRPF18, YEATS2, WDR41, AGBL2, TEX26, LOC100506446, LINC00113, FBXO8, SCGB1C1, PLEKHM3, PART1, LOC440704, TSC22D2, CACNA2D1, TMIGD2, ARC,
EPHX3, EIF2AK3, USP6, IFNW1, DIP2B, SIPA1L1, CREM, ACVR2B, ZBTB39, RAPGEFL1, CNOT11, ARHGEF38, CD207, PGRMC2, RNMT, HINT3, SARM1, S100Z, CDK2, SNTN, PPM1B, SLC8A2, ITPRID1, KCNV2, GJB6,
ELAC1, MAS1L, FPR1, LOC285740, LRFN1, AMPD3, ITGAM, RAB3GAP1, ERICH3, ZNF559, CILK1, LOC100507391, CAND1, EIF4E, PILRA, DVL3, USP32, C6, KLHL25, CCSER1, ALDH5A1, MAP2K7, SPINT3, KDM6B, TET3,
ADIPOR2, B3GNT2, MMAB, ITGAD, CDK5R2, PXYLP1, HELB
